positive regulation of cell proliferation by VEGF-activated platelet derived growth factor receptor signaling pathway
Rattus norvegicus, Gene Ontology annotations

The series of molecular signals initiated by vascular endothelial growth factor (VEGF) binding to a platelet-derived growth factor receptor (PDGFR) on the surface of a cell, which activates or increases the frequency, rate or extent of cell proliferation.

Identifier: GO:0038091
Synonyms: positive regulation of cell proliferation by VEGF-activated platelet derived growth factor receptor signalling pathway; positive regulation of cell proliferation by VEGF/PDGFR signaling pathway
Parent terms: is a positive regulation of cell population proliferation; is a VEGF-activated platelet-derived growth factor receptor signaling pathway
Aspect: biological process
Evidence codes: ISO sequence orthology

Genes annotated directly (3):
- Vegfa (vascular endothelial growth factor A): involved in, ISO
- Pdgfra (platelet derived growth factor receptor alpha): involved in, ISO
- Pdgfrb (platelet derived growth factor receptor beta): involved in, ISO
